# positive regulation of biomineral tissue development

Organism: Homo sapiens
Source: Harmonizome dataset GO Biological Process Annotations 2015
Set type: biological process

Any process that activates or increases the frequency, rate or extent of biomineral tissue development, the formation of hard tissues that consist mainly of inorganic compounds. (Gene Ontology, GO_0070169)

Genes (36):
ACVR1, ACVR2A, ACVR2B, ADRB2, AMELX, AMTN, ASXL2, ATRAID, BMP2, BMP4, BMP6, BMP7, BMPR1A, BMPR1B, BMPR2, CD276, FAM20C, FBN2, GPM6B, KL, LTF, MEF2C, MIA3, NELL1, OSR1,
OSR2, P2RX7, PKDCC, PTH, SMAD3, TFAP2A, TGFB1, TGFB3, WNT10B, WNT4, WNT6

Link: http://amigo.geneontology.org/amigo/term/GO:0070169
